TG(20:2n6/18:3(9Z,12Z,15Z)/20:3n6)
Homo sapiens, Harmonizome dataset HMDB Metabolites of Enzymes

Link: http://www.hmdb.ca/metabolites/HMDB53564
Set type: metabolite
Association: protein-metabolite associations by manual literature curation
Measurement: association by literature curation

Genes (34):
APOA1, APOA4, APOA5, APOB, APOC3, APOE, CD36, CEL, CES1, CETP, CPT1A, CPT1B, CPT2, DGAT1, DGAT2, LIPA, LIPC, LIPE, LIPF, LIPG, LPL, MGLL, MOGAT1, MOGAT2, MOGAT3,
MTTP, P4HB, PLB1, PNLIP, PNLIPRP1, PNLIPRP2, PNPLA3, PNPLA4, SLC27A1
